spermatogenic failure 82
Homo sapiens, Rat Genome Database disease ontology annotations

A spermatogenic failure characterized by multiple morphologic abnormalities of the sperm flagella that has material basis in homozygous mutation in the AKAP3 gene on chromosome 12p13.32.

Identifier: DOID:0070581
Synonyms: SPGF82
Parent terms: is a autosomal recessive disease; is a spermatogenic failure
Evidence codes: IAGP association of genotype and phenotype

Genes annotated directly (1):
- AKAP3 (A-kinase anchoring protein 3): IAGP from OMIM; IAGP from ClinVar PMID:25741868
